# FBXO17

Organism: Homo sapiens
Source: miEAA, NPInter mature

microRNAs (20):
- hsa-miR-3136-5p
- hsa-miR-125b-5p
- hsa-miR-134-5p
- hsa-miR-758-3p
- hsa-miR-3183
- hsa-miR-532-3p
- hsa-miR-205-3p
- hsa-miR-378a-3p
- hsa-miR-1236-3p
- hsa-miR-4319
- hsa-miR-29b-1-5p
- hsa-miR-637
- hsa-miR-3118
- hsa-miR-214-5p
- hsa-miR-342-3p
- hsa-miR-502-3p
- hsa-miR-27b-3p
- hsa-miR-125a-3p
- hsa-miR-1253
- hsa-miR-4282
